Organism: Bos taurus
Source: Gene Ontology annotations
Aspect: biological process
Evidence codes: IBA biological aspect of ancestor; IEA electronic annotation; ISS sequence or structural similarity

Genes annotated directly (4):
- HIF1A (hypoxia inducible factor 1 subunit alpha): involved in, IEA; ISS
- IL17RA (interleukin 17 receptor A): involved in, IBA; IEA
- IL17RE (interleukin 17 receptor E): involved in, IBA
- IL17REL (interleukin 17 receptor E like): involved in, IBA

Genes annotated directly: involved in, IEA (10):
- IL6 (interleukin 6)
- TLR6 (toll like receptor 6)
- STAT3 (signal transducer and activator of transcription 3)
- MIR324 (microRNA mir-324)
- NOD2 (nucleotide binding oligomerization domain containing 2)
- CD6 (CD6 molecule)
- CARD9 (caspase recruitment domain family member 9)
- CLEC7A (C-type lectin domain containing 7A)
- TLR3 (toll like receptor 3)
- TICAM1 (TIR domain containing adaptor molecule 1)

Complexes and other annotated entities (2):
- Bta-Mir-324_pre stem-loop: involved in, IEA
- bta-mir-324 (ENSBTAG00000029812.2): involved in, IEA

GO term: positive regulation of cytokine production involved in inflammatory response
Any process that activates or increases the frequency, rate or extent of cytokine production involved in inflammatory response.
Identifier: GO:1900017
Parent terms: is a positive regulation of cytokine production; is a regulation of cytokine production involved in inflammatory response
Regulates: positively regulates cytokine production involved in inflammatory response
